# calcidiol binding

Organism: Macaca mulatta
Source: Gene Ontology annotations
Aspect: molecular function
Evidence codes: IEA electronic annotation

Binding to calcidiol.

Genes annotated directly (1):
- GC (GC vitamin D binding protein): enables, IEA

Identifier: GO:1902118
Synonyms: 25(OH)D3 binding; 25-hydroxycholecalciferol binding; 25-hydroxyvitamin D3 binding; 25OHD3 binding; calcifediol binding
Parent terms: is a D3 vitamins binding
